Functional abnormality of the inner ear
Homo sapiens, Human Phenotype Ontology gene annotations

An abnormality of the function of the inner ear.

Identifier: HP:0011389
Parent terms: is a Abnormal ear physiology
Child terms with annotated genes: Sensorineural hearing impairment (1011); Abnormal vestibular function (195)
Further genes annotated only to more specific terms: 1134

Genes with this phenotype in their diseases (1):
- DKK1 (dickkopf Wnt signaling pathway inhibitor 1): Arnold-Chiari malformation type I (ORPHA:268882, frequent)
